# Fuchs' endothelial dystrophy

Organism: Mus musculus
Source: Rat Genome Database disease ontology annotations
Evidence codes: IAGP association of genotype and phenotype; IEP expression pattern; ISO sequence orthology

A corneal dystrophy characterized by accumulation of focal outgrowths (guttae) and thickening of Descemet's membrane, leading to corneal edema and loss of vision.

Genes annotated directly (6):
- Agbl1 (ATP/GTP binding protein-like 1): ISO from ClinVar PMID:25741868
- C3 (complement component 3): ISO PMID:21139973
- Cdkn1a (cyclin dependent kinase inhibitor 1A): IEP PMID:22956607; ISO PMID:22956607
- Clu (clusterin): IEP PMID:22956607; ISO PMID:18378577
- Col8a2 (collagen, type VIII, alpha 2): IAGP from MouseDO
- Loxhd1 (lipoxygenase homology domains 1): ISO PMID:22341973

Further genes annotated to more specific terms (3):
Slc4a11, Tcf4, Zeb1

Identifier: DOID:11555
Synonyms: FCED; Fuch's endothelial dystrophy; Fuch endothelial dystrophy; Fuchs atrophy; Fuchs corneal dystrophy; Fuchs dystrophy
Parent terms: is a corneal endothelial dystrophy
Child terms with annotated genes: Corneal Dystrophy, Fuchs' Endothelial, 1 (1); Corneal Dystrophy, Fuchs Endothelial, 6 (1); Corneal Dystrophy, Fuchs Endothelial, 4 (1); Corneal Dystrophy, Fuchs Endothelial, 8 (1); Corneal Dystrophy, Fuchs Endothelial, 3 (1)
